GO term: adenosylselenohomocysteinase activity
Species: Rattus norvegicus
Database: Gene Ontology annotations
Description: Catalysis of the reaction: Se-Adenosyl-L-selenohomocysteine + H2O = Adenosine + Selenohomocysteine.
Identifier: GO:0098604
Parent terms: is a trialkylsulfonium hydrolase activity
Aspect: molecular function
Evidence codes: IEA electronic annotation; ISO sequence orthology; TAS traceable author statement

Genes annotated directly (1):
- Ahcy (adenosylhomocysteinase): enables, TAS; IEA; ISO
